Organism: Mus musculus
Source: PathWhiz, Enrichment Map gene sets
Note: members projected from human orthologs

Genes (3):
Agtr1a, Agt, Ace

Pathway: Forasartan Action Pathway
Identifier: PW000280
